# STAT1 (signal transducer and activator of transcription 1)

Organism: Homo sapiens
Source: ChEA3 tissue library, skin
Content: genes co-expressed with the factor in samples of this tissue

Co-expressed genes (300):
EPSTI1, TAP1, SAMHD1, HERC6, DTX3L, SAMD9L, APOL6, LAP3, MX1, MX2, HLA-B, OAS2, IFI44L, IFI6, HLA-C, ZNFX1, RIGI, HLA-E, HLA-A, IFI44, CMPK2, IFIT1, IFIH1, PARP14, OAS3,
SLC15A3, GBP1, RNF213, C1S, APOL3, IFIT3, TAP2, PARP10, DDX60, C1R, PARP12, PLXND1, LRP1, CXCL10, TRANK1, FBLN2, LAMA4, CTSZ, HELZ2, B2M, ADAR, ERAP1, LAMB2, CYP7B1, NLRC5,
HSPG2, PARP9, ANXA6, PLEKHO2, LGALS9, HLA-DPA1, LY6E, C3, ADCY7, EIF2AK2, EPB41L3, MRC2, EMILIN2, SHFL, WIPF1, CSF1, SVEP1, TBC1D2B, IGFBP4, DDX60L, GNS, HLA-DRA, CCL8, COL6A1, HLA-F,
TLN1, NKG7, HLA-DPB1, TFEC, WARS1, CMTR1, CYBB, CXCL11, DOCK2, CTSS, ADGRA2, CXCL9, C1QB, TOMM20P2, MGAT1, HERC5, IL10RA, PDGFRB, ADGRD1, CD53, CD248, TLR8, RFTN1, STAT5A, HLA-DMB,
CNTNAP1, MAN2B1, ATP8B2, RASSF2, CYBA, ADAMTS2, COL6A2, COL1A1, CD74, COL12A1, JAK1, DAAM2, PML, PTX3, CALHM6, CD2, CXCL6, ADAMDEC1, LAPTM5, IL1R1, AEBP1, ADGRE5, PLSCR1, SECTM1, ISG15,
UBD, PLPP3, ADRA2A, CCDC80, CD48, SIGLEC1, FMOD, SNED1, GBP2, LMCD1, AC013264.1, TYMP, FYN, FBN1, MAN2B2, TLR1, ENG, C1QA, RAPGEF1, PTGIS, GSDMD, ITGB2, FPR3, TIFAB, IRF1,
GBP5, PF4V1, HLA-DRB1, COL1A2, TBX21, COL15A1, SLIT3, SERPING1, EMILIN1, GGTLC4P, H6PD, UBA7, IL4I1, MAP3K3, MAN1A1, PARVG, ZCCHC24, CST3, PSAP, FBLN5, WDFY4, ADAM33, NCKAP1L, NFATC4, GIT2,
SASH3, PTPRC, PIK3CG, CCR5, SUN2, PTPRCAP, ADAMTS10, DENND5A, PBXIP1, EGFL6, PODN, OR2I1, IRF9, C6orf89, VASN, SP100, RSAD2, PTTG1IP, ELN, CEMIP, BTN3A3, SCARB2, EFEMP2, FNBP1, APOL1,
SLAMF8, GIMAP5, IGFBP7, LCP1, LOXL1, GJD3, MPEG1, RCN3, NAPSB, E2F3P1, ATP10A, RIN3, SELPLG, MMP2, CYTIP, OS9, FN1, SOD3, SLC38A10, CHPF2, TCIRG1, TMEM140, FCGR3A, TMEM119, KCTD20,
SLCO2B1, PLEKHO1, ISLR, NUCB1, IRF8, A4GALT, UNC93B1, MEGF6, TWIST2, COL16A1, C2, GVINP1, IQSEC1, CD8B, IKZF1, LGMN, ARHGAP45, C1RL, TGOLN2, ARHGEF6, PIK3R5, MME, HHIPL1, STC2, MYL9,
AOAH, FCGRT, VSIR, BIN1, ADA2, GZMM, THEMIS2, RASA3, TRAJ9, TSPAN4, FCGR1A, FSTL1, FUT7, DHX58, LOX, MXRA8, CIITA, TTC7A, ADPGK, CD81, TNS3, PLXNC1, GZMK, GAS6, KANK2,
SNX20, CMKLR1, RAB3IL1, TLR4, ABCD1, NID1, FMNL3, TRAJ29, RP11-686D22.10, C1QC, RSPO3, ARHGEF25, ZBTB47, FKBP10, PKN1, TBC1D10C, IGFBP3, JAML, PEA15, TRIOBP, HCK, TRAJ28, CXCL12, RP11-1094M14.8, COL6A3
